ZNF268 (zinc finger protein 268)
Homo sapiens, ChEA3 tissue library, retina

Content: genes co-expressed with the factor in samples of this tissue

Co-expressed genes (300):
ZNF595, CCDC171, LRIG2, PTPN20, LYRM7, ZNF620, CEP162, AK9, YIPF4, CCDC180, SHPRH, KANSL1L, STK31, TBCK, THAP6, YAF2, AFG1L, ZNF619, UBE3D, SPEF2, RP11-111M22.2, ZNF660, CC2D2B, FER, FNTA,
WDR89, RP11-484L7.1, KIN, NME9, LINS1, REV3L, GPR137C, TET2, RP11-453N18.1, GPALPP1, DCHS2, DMAC2L, ALG9, PMCHL2, SDCCAG8, ABHD18, RP11-568K15.1, ZNF37BP, PLG, PLA2G4F, ZNF717, HYCC2, HLA-DOA, ZC3H8, VPS54,
GABPB2, MBD5, AGO3, CEP43, SLC35A5, SNX13, ZNF736, RP11-680E19.1, ENTPD1, ZNF273, DNAH6, DRC8, LHCGR, METTL6, ANGEL2, IBA57, C12orf60, RFTN2, GPR83, SNIP1, AC010980.2, AGBL3, MAGI2, ANKS1B, CACNA1D,
NUBPL, LRRTM1, CIMIP5, N4BP2L2, AKAP19, LRP2BP, CCDC66, ABCB4, ZPBP2, ZMYM6, GUSBP1, CFL1P1, USP37, AVIL, AP000641.1, PUS7L, GMEB1, ATE1, CDKL3, CSMD3, MTHFD2L, HINFP, TRMT10B, RPP14, NCMAP,
GLB1L3, OR2L6P, UNC80, AC027612.3, POFUT3, OR2L5, NOPCHAP1, IRGM, RP11-124L9.2, CCDC158, ZDHHC21, USP6NL, RP11-795J1.2, CCDC81, ZNF780A, USP33, ALG10B, CEP164P1, RP11-646I6.3, KLRG1, TSEN2, POU5F2, AC004076.7, ZNF891, LPAR6,
CCDC90B, KHDC1, TBC1D31, MTCYBP14, CYSLTR2, ZNF37A, ZBTB37, TSPAN19, CDC14A, FCRL1, EFCAB6, TEX35, TIGD1, POLR1HASP, RP11-226E21.4, GPR26, EFCAB3, AFG2A, RPAP2, CFAP221, KPNA5, ADH6, AC010886.2, C4orf17, TAMM41,
ZBTB16, CATSPERE, TEDDM1, ZNF788P, HSPBAP1, PCDHGA8, FLG2, NRDE2, TYW5, DDX25, HDAC1P2, ADCYAP1R1, IFT81, HACE1, RP11-678L1.1, RHD, SERTAD4BP, SULT1C5P, RRP8, TMEM161B, RP11-484L7.2, C12orf56, ZNF429, NDUFAF6, PKD1L1,
GTF2IRD2, SUGT1, RPS6KA5, AL365202.1, PRDM5, NUDT16L2P, CSMD1, ASAH2B, ZDHHC15, FER1L5, PACRGL, NME7, HIBCH, MTPAP, QTMAN, ADCY2, RP1-76C18.1, ZNF713, RP11-468O2.1, RP11-497H16.7, AGBL4, GLP1R, DDHD1, C2orf92, ZNF124,
INTU, ENPP7P8, SEC22A, DBT, FAM151B, TVP23A, TCEANC2, R3HDM2P1, ZNF546, CTB-179I1.3, GOLGA2P5, AC024560.3, PDE1B, ZNF445, ZBTB8B, AC007040.11, RANBP17, DFFB, ST8SIA4, NEK5, MCM9, SLC22A25, CCDC83, PCBD2, BDH1,
UBXN2A, RP11-444E17.6, ODF2L, FCRL3, AP4S1, PAPOLG, GUSBP2, SLC1A6, OR2AK2, P2RX7, SCYL3, GLYATL1P1, ADGRD1, LRRC31, USP17L2, GBP6, KIAA1328, MDM4, PPIL6, ARPP21, VWA5B1, LRRTM4, SPP2, C1QTNF9, DPH6,
TAGAP, ZNF812P, LRCH3, RDH16, ZNF568, VENTX, CHRM5, SLC25A40, ESR1, OR5BK1P, DNAH11, KRABD5, AP002962.1, MTERF1, TTC34, SLC9C2, ALG14, CAPS2, NOX5, ACBD7, DUSP19, TBC1D32, TPCN2, NLRP14, PKHD1,
PPM1K, RP11-124D2.7, MAPKAPK5, ZNF250, IRAK3, SLC35F4, TMEM67, ENPP3, KEL, RP5-1198O20.5, AC000367.1, KLHL32, CYP2E1, SFXN2, AMN1, PRDM14, EFHB, VPS13B, PGBD4, RP11-169L17.3, KIF27, MIPOL1, SPINK9, FCRLA, RP11-176H8.1
